Organism: Homo sapiens
Source: Enrichr library BioPlex 2017
Set type: proteins that physically interact with the named protein or belong to its complex
Resource: http://bioplex.hms.harvard.edu/

Genes (20):
CST7, HMOX2, TMEM186, CPA5, GPR35, DEFA6, EXOC1, PMM1, IL27RA, CCR2, PRG2, ZNF684, TGDS, LRRCC1, WDR1, CINP, CHST14, PDGFD, ACP1, HMGB1

Gene list: POTEE
